# epidermal growth factor binding

Organism: Sus scrofa
Source: Gene Ontology annotations
Aspect: molecular function
Evidence codes: IBA biological aspect of ancestor; IEA electronic annotation

Binding to epidermal growth factor.

Genes annotated directly (2):
- SHC1 (SHC adaptor protein 1): enables, IEA
- EGFR (epidermal growth factor receptor): enables, IBA

Identifier: GO:0048408
Synonyms: EGF binding
Parent terms: is a growth factor binding; is a hormone binding
